Organism: Gallus gallus
Source: Gene Ontology annotations
Aspect: molecular function
Evidence codes: IEA electronic annotation

Genes annotated directly: enables, IEA (7):
BPGM, PGAM1, PGM1, PGM2, PGM2L1, PGM3, PGM5

Further genes annotated to more specific terms (2):
- PMM2 (phosphomannomutase 2)
- PMM1 (phosphomannomutase 1)

GO term: intramolecular phosphotransferase activity
Catalysis of the transfer of a phosphate group from one position to another within a single molecule.
Identifier: GO:0016868
Synonyms: intramolecular transferase activity, phosphotransferases; phosphomutase activity; phosphotransferase activity, with regeneration of donors, apparently catalyzing intramolecular transfers
Parent terms: is a intramolecular transferase activity
Child terms with annotated genes: bisphosphoglycerate mutase activity (2); phosphoacetylglucosamine mutase activity (1); phosphoglucomutase activity (2); phosphomannomutase activity (2); phosphoglycerate mutase activity (2)
